Gene list: PMC3048914__F6
Species: Homo sapiens
Database: Harmonizome dataset PFOCR Pathway Figure Associations 2023
Description: Differentially expressed genes in the MICs as compared to NSPCs (Pathway Figure Optical Character Recognition, )
Study: PMC3048914
Link: https://pfocr.wikipathways.org/figures/PMC3048914__F6.html
Set type: pathway

Genes (17):
- CCNE1 (cyclin E1)
- CDKN2A (cyclin dependent kinase inhibitor 2A)
- CNTF (ciliary neurotrophic factor)
- EGF (epidermal growth factor)
- EGFR (epidermal growth factor receptor)
- ETV4 (ETS variant transcription factor 4)
- FAS (Fas cell surface death receptor)
- FLI1 (Fli-1 proto-oncogene, ETS transcription factor)
- HAVCR1 (hepatitis A virus cellular receptor 1)
- IGF1 (insulin like growth factor 1)
- PTEN (phosphatase and tensin homolog)
- SMAD3 (SMAD family member 3)
- SP1 (Sp1 transcription factor)
- SPARC (secreted protein acidic and cysteine rich)
- TGFB3 (transforming growth factor beta 3)
- TIMP1 (TIMP metallopeptidase inhibitor 1)
- TP53 (tumor protein p53)
